microRNA set: GnRH signaling pathway
Species: Mus musculus
Database: miEAA, KEGG mature

microRNAs (153):
mmu-let-7b-5p, mmu-miR-106b-5p, mmu-miR-1187, mmu-miR-1192, mmu-miR-1197-3p, mmu-miR-1198-5p, mmu-miR-122-5p, mmu-miR-1224-5p, mmu-miR-124-3p, mmu-miR-125b-5p, mmu-miR-126a-5p, mmu-miR-129-1-3p, mmu-miR-129-2-3p, mmu-miR-129-5p, mmu-miR-133a-3p, mmu-miR-136-5p, mmu-miR-138-5p, mmu-miR-141-3p, mmu-miR-142a-3p, mmu-miR-143-3p, mmu-miR-145a-5p, mmu-miR-146a-3p, mmu-miR-146a-5p, mmu-miR-146b-5p, mmu-miR-148a-3p,
mmu-miR-148b-3p, mmu-miR-149-5p, mmu-miR-150-5p, mmu-miR-152-3p, mmu-miR-153-3p, mmu-miR-155-5p, mmu-miR-15a-5p, mmu-miR-16-5p, mmu-miR-17-5p, mmu-miR-181a-5p, mmu-miR-182-5p, mmu-miR-185-5p, mmu-miR-187-3p, mmu-miR-1896, mmu-miR-1898, mmu-miR-18a-5p, mmu-miR-18b-5p, mmu-miR-190a-5p, mmu-miR-1927, mmu-miR-1955-3p, mmu-miR-195a-5p, mmu-miR-1960, mmu-miR-19b-3p, mmu-miR-1a-3p, mmu-miR-1b-5p,
mmu-miR-200b-3p, mmu-miR-200c-3p, mmu-miR-203-3p, mmu-miR-207, mmu-miR-20a-5p, mmu-miR-219a-5p, mmu-miR-21a-5p, mmu-miR-223-3p, mmu-miR-24-3p, mmu-miR-26a-5p, mmu-miR-27b-3p, mmu-miR-297a-5p, mmu-miR-297b-3p, mmu-miR-297b-5p, mmu-miR-297c-5p, mmu-miR-301b-3p, mmu-miR-3064-5p, mmu-miR-3070-2-3p, mmu-miR-3070-3p, mmu-miR-3085-3p, mmu-miR-3086-3p, mmu-miR-3088-3p, mmu-miR-3097-3p, mmu-miR-3098-3p, mmu-miR-30a-5p,
mmu-miR-30c-5p, mmu-miR-30e-5p, mmu-miR-324-3p, mmu-miR-329-3p, mmu-miR-330-5p, mmu-miR-335-3p, mmu-miR-338-5p, mmu-miR-340-5p, mmu-miR-344d-3p, mmu-miR-344e-3p, mmu-miR-346-5p, mmu-miR-3470a, mmu-miR-3473a, mmu-miR-3473c, mmu-miR-3473d, mmu-miR-34b-5p, mmu-miR-3572-3p, mmu-miR-362-3p, mmu-miR-362-5p, mmu-miR-376c-3p, mmu-miR-378a-3p, mmu-miR-3971, mmu-miR-410-3p, mmu-miR-425-5p, mmu-miR-433-3p,
mmu-miR-465a-5p, mmu-miR-465b-5p, mmu-miR-465c-5p, mmu-miR-466a-3p, mmu-miR-466a-5p, mmu-miR-466b-3p, mmu-miR-466c-3p, mmu-miR-466d-3p, mmu-miR-466d-5p, mmu-miR-466e-3p, mmu-miR-466e-5p, mmu-miR-466f-3p, mmu-miR-466i-3p, mmu-miR-466i-5p, mmu-miR-466k, mmu-miR-466l-5p, mmu-miR-466m-3p, mmu-miR-466n-3p, mmu-miR-466o-3p, mmu-miR-466p-3p, mmu-miR-466p-5p, mmu-miR-466q, mmu-miR-467f, mmu-miR-467g, mmu-miR-495-3p,
mmu-miR-5101, mmu-miR-511-3p, mmu-miR-5125, mmu-miR-541-5p, mmu-miR-590-5p, mmu-miR-669a-3-3p, mmu-miR-669a-3p, mmu-miR-669f-3p, mmu-miR-669g, mmu-miR-669m-3p, mmu-miR-669o-3p, mmu-miR-674-5p, mmu-miR-683, mmu-miR-686, mmu-miR-692, mmu-miR-694, mmu-miR-709, mmu-miR-717, mmu-miR-741-3p, mmu-miR-7578, mmu-miR-758-3p, mmu-miR-7a-1-3p, mmu-miR-7a-2-3p, mmu-miR-7b-5p, mmu-miR-876-5p,
mmu-miR-882, mmu-miR-9-5p, mmu-miR-92a-3p
